Gene set: Abnormal Vestibular System Physiology MP:0004742
Species: Mus musculus
Database: Enrichr library MGI Mammalian Phenotype Level 4 2024
Set type: genes associated with a phenotype
Resource: http://www.informatics.jax.org/

Genes (21):
Ankfn1 Atp2b2 Cdh23 Csf1 Ephb2 Eps8l2 Espn Gfi1 Grxcr1 Ireb2 Kcne1 Myo6 Nr4a3 Otop1 Pcdh15 Pou3f4 Pou4f3 S1pr2 Slc26a4 Tmprss3 Zpld1
